# TG(14:1(9Z)/20:5(5Z,8Z,11Z,14Z,17Z)/20:1(11Z))

Organism: Homo sapiens
Source: Harmonizome dataset HMDB Metabolites of Enzymes
Set type: metabolite
Association: protein-metabolite associations by manual literature curation
Measurement: association by literature curation

Genes (34):
PLB1, PNPLA3, LIPC, LIPE, MGLL, CPT2, LIPG, MOGAT2, CETP, CPT1B, DGAT1, APOB, MOGAT1, APOA4, PNLIPRP1, LPL, MTTP, CEL, APOE, P4HB, PNLIPRP2, MOGAT3, PNLIP, APOC3, LIPA,
APOA1, CES1, SLC27A1, CPT1A, CD36, PNPLA4, LIPF, APOA5, DGAT2

Link: http://www.hmdb.ca/metabolites/HMDB48326
